# common variable immunodeficiency

Organism: Homo sapiens
Source: DISEASES (Jensen lab), knowledge channel; confidence from 1 to 5

An agammaglobulinemia that is characterized by low Ig levels with phenotypically normal B cells that can proliferate but do not develop into Ig-producing cells and that results in insufficient production of antibodies needed to respond to exposure of pathogens.

Genes annotated directly: confidence 5, MedlinePlus (13):
- CD19 (CD19 molecule)
- CD81 (CD81 molecule)
- CR2 (complement C3d receptor 2)
- ICOS (inducible T cell costimulator)
- IKZF1 (IKAROS family zinc finger 1)
- IL21 (interleukin 21)
- LRBA (LPS responsive beige-like anchor protein)
- MS4A1 (membrane spanning 4-domains A1)
- NFKB1 (nuclear factor kappa B subunit 1)
- NFKB2 (nuclear factor kappa B subunit 2)
- PRKCD (protein kinase C delta)
- TNFRSF13B (TNF receptor superfamily member 13B)
- TNFRSF13C (TNF receptor superfamily member 13C)

Identifier: DOID:12177
Synonyms: acquired agammaglobulinemia; acquired hypogammaglobulinemia; common variable agammaglobulinemia; common variable hypogammaglobulinemia; common variable immune deficiency; common variable immunodeficiencies
Parent terms: is a agammaglobulinemia
